Organism: Danio rerio
Source: Alliance of Genome Resources disease annotations
Evidence codes: IEA electronic annotation

Associated genes (2):
- adam9b (ADAM metallopeptidase domain 9b): implicated via orthology, IEA based on ADAM9 (Hsa), Adam9 (Mmu)
- adam9a (ADAM metallopeptidase domain 9a): implicated via orthology, IEA based on ADAM9 (Hsa)

Disease: cone-rod dystrophy 9
A cone-rod dystrophy that has material basis in homozygous or compound heterozygous mutation in the ADAM9 gene on chromosome 8p11.
Identifier: DOID:0111020
Synonyms: ADAM9-related condition; CORD9
Parent terms: is a cone-rod dystrophy
